Organism: Schizosaccharomyces pombe
Source: Gene Ontology annotations
Aspect: cellular component
Evidence codes: IBA biological aspect of ancestor; IDA direct assay; IEA electronic annotation

Genes annotated directly (4):
- git11: part of, IDA PMID:11238401; IBA
- git5 (G protein beta subunit Git5): part of, IDA PMID:11238401; IBA
- gpa1: part of, IEA; IBA
- gpa2: part of, IDA PMID:11238401; IBA

GO term: heterotrimeric G-protein complex
Any of a family of heterotrimeric GTP-binding and hydrolyzing proteins; they belong to a superfamily of GTPases that includes monomeric proteins such as EF-Tu and RAS. Heterotrimeric G-proteins consist of three subunits; the alpha subunit contains the guanine nucleotide binding site and possesses GTPase activity; the beta and gamma subunits are tightly associated and function as a beta-gamma heterodimer; extrinsic plasma membrane proteins (cytoplasmic face) that function as a complex to transduce signals from G protein-coupled receptors to an effector protein.
Identifier: GO:0005834
Parent terms: is a plasma membrane protein complex; is a GTPase complex; part of extrinsic component of cytoplasmic side of plasma membrane
